# microtubule minus-end

Organism: Canis lupus familiaris
Source: Gene Ontology annotations
Aspect: cellular component
Evidence codes: IBA biological aspect of ancestor; IEA electronic annotation

The end of a microtubule that does not preferentially grow (polymerize).

Genes annotated directly (6):
- ABRAXAS2 (abraxas 2, BRISC complex subunit): colocalizes with, IEA
- ASPM (assembly factor for spindle microtubules): located in, IEA
- CAMSAP1 (calmodulin regulated spectrin associated protein 1): located in, IEA
- CAMSAP2 (calmodulin regulated spectrin associated protein family member 2): colocalizes with, IBA; IEA | located in, IEA
- CAMSAP3 (calmodulin regulated spectrin associated protein family member 3): colocalizes with, IBA; IEA | located in, IEA
- NUMA1 (nuclear mitotic apparatus protein 1): located in, IEA

Identifier: GO:0036449
Synonyms: microtubule minus end
Parent terms: is a microtubule end
